Organism: Candida albicans SC5314
Source: Gene Ontology annotations
Aspect: biological process
Evidence codes: IBA biological aspect of ancestor

Genes annotated directly (1):
- CDA2 (chitin deacetylase): involved in, IBA

GO term: ascospore wall assembly
The aggregation, arrangement and bonding together of a set of components to form an ascospore wall. During sporulation in Ascomycota, each ascospore nucleus becomes surrounded by a specialized spore wall, formed by deposition of spore wall components in the lumenal space between the outer and inner leaflets of the prospore membrane. An example of this process is found in Saccharomyces cerevisiae.
Identifier: GO:0030476
Parent terms: is a developmental process involved in reproduction; is a spore wall assembly; is a fungal-type cell wall assembly; is a meiotic cell cycle process; part of ascospore wall biogenesis
